# autosomal dominant nonsyndromic deafness 41

Organism: Mus musculus
Source: Rat Genome Database disease ontology annotations
Evidence codes: IAGP association of genotype and phenotype; ISO sequence orthology

An autosomal dominant nonsyndromic deafness that is characterized by postlingual onset with flat progressive hearing loss and has material basis in autosomal dominant inheritance of heterozygous mutation in the purinergic receptor P2X 2 gene (P2RX2) on chromosome 12q24.

Genes annotated directly (1):
- P2rx2 (purinergic receptor P2X, ligand-gated ion channel, 2): IAGP from MouseDO; ISO from CTD; ISO from OMIM; 1 more

Identifier: DOID:0110567
Synonyms: autosomal dominant deafness 41; AUTOSOMAL DOMINANT NONSYNDROMIC HEARING LOSS 41; DFNA41; P2RX2-related condition
Parent terms: is a autosomal dominant nonsyndromic deafness
